Fetal Development-L1-Parietal And Chief Cells
Homo sapiens, Enrichr library Azimuth 2023

Set type: marker genes of a cell type
Resource: https://azimuth.hubmapconsortium.org/

Genes (9):
- ARHGEF28 (Rho guanine nucleotide exchange factor 28)
- ATP4A (ATPase H+/K+ transporting subunit alpha)
- ATP4B (ATPase H+/K+ transporting subunit beta)
- CBLIF (cobalamin binding intrinsic factor)
- CLDN18 (claudin 18)
- CLIC6 (CLIC family member 6)
- FGD4 (FYVE, RhoGEF and PH domain containing 4)
- IGFBP2 (insulin like growth factor binding protein 2)
- IGFBP5 (insulin like growth factor binding protein 5)
